Organism: Mus musculus
Source: miEAA, miRPathDB GO Biological process mature

microRNAs (1):
mmu-miR-16-5p

microRNA set: associative learning
